macrophage migration inhibitory factor binding
Sus scrofa, Gene Ontology annotations

Binding to the cytokine, macrophage migration inhibitory factor.

Identifier: GO:0035718
Synonyms: MIF binding
Parent terms: is a cytokine binding
Aspect: molecular function
Evidence codes: IBA biological aspect of ancestor; IEA electronic annotation

Genes annotated directly (2):
- CD74 (CD74 molecule): enables, IEA; IBA
- COPS5 (COP9 signalosome subunit 5): enables, IEA
